Organism: Mus musculus
Source: miEAA, miRPathDB GO Biological process mature

microRNAs (1):
mmu-miR-1949

microRNA set: axon extension
